Organism: Homo sapiens
Source: miEAA, miRTarBase mature

microRNAs (3):
- hsa-miR-32-5p
- hsa-let-7d-5p
- hsa-miR-324-3p

microRNA set: ARRDC4
